Set: Myometrium
Species: Homo sapiens
Database: Enrichr library Jensen TISSUES
Set type: genes or proteins expressed in a tissue or cell type
Resource: http://tissues.jensenlab.org/

Genes (9):
RYR2, RYR1, GNAO1, KCNMA1, ATF2, KCNMB1, KCNN2, RYR3, MAFF
